Chlamydia Infections
Homo sapiens, Harmonizome dataset HuGE Navigator Gene-Phenotype Associations

Set type: phenotype
Association: gene-phenotype associations by automated GWAS curation
Measurement: genetic association by text-mining

Genes (51):
IL13 LTA MBL2 VDR TLR1 IL4R HLA-DQA1 NOS2 NLRP3 HLA-DQB1 SLC11A1 CD14 CCR5 TLR9 SELP CCL11 NOS3 HLA-DRB1 IL5RA TNF ICAM1 ADRB2 IL12A CCR3 TLR2
IL10 CXCL12 IL1A TLR4 LTC4S IL4 TCF7 IL1RN SELE TGFB1 IL9 IL1B IFNG C5 IL6 HTRA1 CTLA4 TLR6 C3 SCGB1A1 CSF2 IL12B CFH MIR146A MS4A2
MPO
